Structure: ABprp
Species: Caenorhabditis elegans
Database: WormBase anatomy annotations
Description: embryonic cell
Identifier: WBbt:0006451
Parent terms: is a embryonic cell

Genes expressed here (19):
- ceh-13 (Homeobox protein ceh-13): WBPaper00005094
- cnd-1 (Neurogenic differentiation factor 1): uncertain, WBPaper00004409
- glp-1 (glp-1/Notch intracellular domain): WBPaper00001941
- hcp-3 (Histone H3-like centromeric protein hcp-3): uncertain, WBPaper00005281
- inx-3 (Innexin-3): WBPaper00005835
- lit-1 (Serine/threonine kinase NLK): WBPaper00006460
- mes-3 (Polycomb protein mes-3): WBPaper00005019
- mom-2 (Protein mom-2): WBPaper00050597
- mrg-1 (Mortality factor related protein 1): WBPaper00028985
- ngn-1 (Helix-loop-helix protein ngn-1): WBPaper00059537
- nhr-2 (Nuclear hormone receptor family member nhr-2): WBPaper00002779
- plp-1 (Transcriptional activator plp-1): WBPaper00032400
- scc-1 (Sister chromatid cohesion protein 1): WBPaper00005937
- sdz-33 (F-box associated domain-containing protein sdz-33): WBPaper00024645
- sdz-36 (SKN-1 Dependent Zygotic transcript): WBPaper00024645
- sdz-4 (F-box domain-containing protein): WBPaper00024645
- sun-1 (Sun domain-containing protein 1): WBPaper00006526
- ten-1 (EGF-like domain-containing protein;Teneurin-1;Tox-GHH domain-containing protein): WBPaper00025239
- wee-1.1 (Membrane-associated tyrosine- and threonine-specific cdc2-inhibitory kinase wee-1.1): WBPaper00003510; WBPaper00045713

Genes expressed here: WBPaper00025235 (5):
hlh-25, hlh-26, hlh-27, hlh-29, ref-1
